Set: HEXIM1
Species: Homo sapiens
Database: Enrichr library BioPlex 2017
Set type: proteins that physically interact with the named protein or belong to its complex
Resource: http://bioplex.hms.harvard.edu/

Genes (17):
- EEF1A2 (eukaryotic translation elongation factor 1 alpha 2)
- NSMAF (neutral sphingomyelinase activation associated factor)
- CCNT1 (cyclin T1)
- CCNT2 (cyclin T2)
- CSNK2A1 (casein kinase 2 alpha 1)
- MACROH2A2 (macroH2A.2 histone)
- CSNK2A2 (casein kinase 2 alpha 2)
- LARP7 (La ribonucleoprotein 7, transcriptional regulator)
- SH3BP5L (SH3 binding domain protein 5 like)
- RTN4IP1 (reticulon 4 interacting protein 1)
- MEPCE (methylphosphate capping enzyme)
- OSBPL1A (oxysterol binding protein like 1A)
- CDK9 (cyclin dependent kinase 9)
- SURF2 (surfeit 2)
- HEXIM2 (HEXIM P-TEFb complex subunit 2)
- AFF4 (ALF transcription elongation factor 4)
- TWNK (twinkle mtDNA helicase)
